impaired acrosome reaction
Mus musculus (genes given as human orthologs), Harmonizome dataset MPO Gene-Phenotype Associations

reduced ability or inability to execute the cellular exocytosis of a single, anterior secretory granule following a sperm's attachment to the zona pellucida surrounding an oocyte (Mammalian Phenotype Ontology, MP_0004542)

Link: http://www.informatics.jax.org/searches/Phat.cgi?id=MP:0004542
Set type: phenotype
Association: gene-phenotype associations from phenotyping studies of knockout mice
Measurement: association by various assays depending on phenotype

Genes (24):
ADCY3, APOB, ATP8B3, B4GALT1, CATSPER1, CATSPER2, CPLX1, CRISP1, GLRA1, GLRB, KCNU1, MFGE8, NECTIN2, NPC1, OAZ3, ODF1, PLCD4, PRND, PRNP, PRSS21, SLC26A8, SMCP, TALDO1, TNP2
